# Lmbrd2

Organism: Mus musculus
Source: miEAA, miRTarBase mature

microRNAs (2):
mmu-miR-425-5p, mmu-miR-9-5p
